# regulation of cell adhesion

Organism: Rattus norvegicus
Source: Gene Ontology annotations
Aspect: biological process
Further genes annotated only to more specific terms: 783
Evidence codes: IBA biological aspect of ancestor; IEA electronic annotation; ISO sequence orthology; ISS sequence or structural similarity; TAS traceable author statement

Any process that modulates the frequency, rate or extent of attachment of a cell to another cell or to the extracellular matrix.

Genes annotated directly (6):
- Tnxb (tenascin XB): involved in, IBA
- Cytip (cytohesin 1 interacting protein): acts upstream of or within, ISO | involved in, IBA
- Nptn (neuroplastin): involved in, TAS PMID:11431460
- Ptk2b (protein tyrosine kinase 2 beta): involved in, ISS; IBA; ISO
- Ptk2 (protein tyrosine kinase 2): involved in, IBA
- Il18 (interleukin 18): involved in, ISO; ISS PMID:11477102

Genes annotated directly: involved in, IEA (8):
Lama1, Lama2, Lama4, Crkl, Lama5, Lmo7, Ager, Lama3

Genes annotated directly: involved in, ISS; ISO (6):
Epha8 Emcn Pdpn Ppp1r12a Ppp1cb Gpr4

Genes annotated directly: involved in, IEA; ISO (7):
- Cxcr3 (C-X-C motif chemokine receptor 3)
- Fes (FES proto-oncogene, tyrosine kinase)
- Nuak1 (NUAK family kinase 1)
- Pml (PML nuclear body scaffold)
- Ptprj (protein tyrosine phosphatase, receptor type, J)
- Tnn (tenascin N)
- Ythdf2 (YTH N6-methyladenosine RNA binding protein F2)

Genes annotated directly: involved in, ISO (12):
- C2cd4a (C2 calcium-dependent domain containing 4A)
- C2cd4b (C2 calcium-dependent domain containing 4B)
- Cxcr4 (C-X-C motif chemokine receptor 4)
- Dll1 (delta like canonical Notch ligand 1)
- Pkhd1 (PKHD1 ciliary IPT domain containing fibrocystin/polyductin)
- Plau (plasminogen activator, urokinase)
- Plaur (plasminogen activator, urokinase receptor)
- Prkx (protein kinase cAMP-dependent X-linked catalytic subunit)
- Ret (ret proto-oncogene)
- Tnc (tenascin C)
- Tnr (tenascin R)
- Vtn (vitronectin)

Genes annotated directly: acts upstream of or within, ISO (12):
Cblb Faf1 Srf Jag2 Stat5b Stat5a Prlr S1pr1 Pkd1 Cyth1 Kif14 Sox9

Identifier: GO:0030155
Parent terms: is a regulation of cellular process
Regulates: regulates cell adhesion
Child terms with annotated genes: negative regulation of cell adhesion (332); regulation of cell-substrate adhesion (254); regulation of cell-cell adhesion (502); regulation of cell adhesion mediated by integrin (50); positive regulation of cell adhesion (503); regulation of cell adhesion involved in heart morphogenesis (3)
